GOMF_PHOSPHOPROTEIN_PHOSPHATASE_ACTIVITY
Mus musculus, MSigDB 2026.2.Mm, GO molecular function

phosphoprotein phosphatase activity

Exact source: GO:0004721

Members (161):
Acp1, Acp2, Acp3, Acp4, Bckdk, Cdc14a, Cdc14b, Cdc25a, Cdc25b, Cdc25c, Cdkn3, Cpped1, Ctdnep1, Ctdp1, Ctdsp1, Ctdsp2, Ctdspl, Ctdspl2, Dusp1, Dusp10, Dusp11, Dusp12, Dusp13a, Dusp13b, Dusp14,
Dusp15, Dusp16, Dusp18, Dusp19, Dusp2, Dusp21, Dusp22, Dusp23, Dusp26, Dusp28, Dusp29, Dusp3, Dusp4, Dusp5, Dusp6, Dusp7, Dusp8, Dusp9, Epm2a, Eya1, Eya2, Eya3, Eya4, Fig4, Htt,
Ilkap, Lck, Mdp1, Mtm1, Mtmr3, Mtmr4, Nit1, Pald1, Pdp1, Pdp2, Pdxp, Pgam5, Pgp, Phlpp1, Phlpp2, Phpt1, Pp2d1, Ppa1, Ppa2, Ppef1, Ppef2, Ppm1a, Ppm1b, Ppm1d, Ppm1e,
Ppm1f, Ppm1g, Ppm1h, Ppm1j, Ppm1k, Ppm1l, Ppm1m, Ppm1n, Ppp1ca, Ppp1cb, Ppp1cc, Ppp1r12a, Ppp1r3a, Ppp1r3b, Ppp1r3c, Ppp1r3d, Ppp1r3e, Ppp2ca, Ppp2cb, Ppp2r1a, Ppp2r2a, Ppp2r3d, Ppp3ca, Ppp3cb, Ppp3cc,
Ppp3r1, Ppp4c, Ppp5c, Ppp6c, Pptc7, Pten, Ptk2, Ptp4a1, Ptp4a2, Ptp4a3, Ptpa, Ptpdc1, Ptpmt1, Ptpn1, Ptpn11, Ptpn12, Ptpn13, Ptpn14, Ptpn18, Ptpn2, Ptpn21, Ptpn22, Ptpn23, Ptpn3, Ptpn4,
Ptpn5, Ptpn6, Ptpn7, Ptpn9, Ptpra, Ptprb, Ptprc, Ptprd, Ptpre, Ptprf, Ptprg, Ptprh, Ptprj, Ptprk, Ptprm, Ptprn2, Ptpro, Ptprq, Ptprr, Ptprs, Ptprt, Ptpru, Ptprz1, Ripk1, Rpap2,
Ssh1, Ssh2, Ssh3, Ssu72, Styxl2, Tab1, Timm50, Tns2, Tpte, Ubash3b, Ublcp1
